# 19341462-SuppTable2 (part 5 of 6)

Organism: Homo sapiens
Source: Enrichr library GeneSigDB
Set type: gene signatures transcribed from tables of published papers
Resource: https://pubmed.ncbi.nlm.nih.gov/22110038/

Genes, continued:
PRSS36, PRSS37, PRSS38, PRSS42P, PRSS45P, PRSS48, PRSS55, PRSS8, PRSSL1, PRTFDC1, PRTN3, PRUNE1, PRUNE2, PRX, PRXL2B, PRXL2C, PSAP, PSAT1, PSCA, PSD, PSD2, PSD3, PSD4, PSEN1, PSEN2,
PSG1, PSG11, PSG2, PSG3, PSG4, PSG5, PSG6, PSG7, PSG9, PSIP1, PSKH1, PSKH2, PSMA1, PSMA2, PSMA3, PSMA4, PSMA5, PSMA6, PSMA7, PSMA8, PSMB1, PSMB2, PSMB3, PSMB4, PSMB5,
PSMB6, PSMB7, PSMB8, PSMB9, PSMC1, PSMC2, PSMC3, PSMC3IP, PSMC4, PSMC5, PSMC6, PSMD1, PSMD10, PSMD11, PSMD13, PSMD14, PSMD2, PSMD3, PSMD4, PSMD5, PSMD6, PSMD7, PSMD8, PSMD9, PSME1,
PSME2, PSME3, PSME3IP1, PSME4, PSMF1, PSMG1, PSMG2, PSMG3, PSORS1C1, PSORS1C2, PSPC1, PSPH, PSPN, PSRC1, PSTK, PSTPIP1, PSTPIP2, PTAFR, PTBP1, PTBP2, PTBP3, PTCD1, PTCD2, PTCD3, PTCH1,
PTCH2, PTCHD1, PTCHD4, PTCRA, PTDSS1, PTDSS2, PTEN, PTER, PTF1A, PTGDR, PTGDR2, PTGDS, PTGER1, PTGER2, PTGER3, PTGER4, PTGES, PTGES2, PTGES3, PTGFR, PTGFRN, PTGIR, PTGIS, PTGR1, PTGR2,
PTGR3, PTGS1, PTGS2, PTH, PTH1R, PTH2, PTH2R, PTHLH, PTK2, PTK2B, PTK6, PTK7, PTMA, PTMS, PTN, PTOV1, PTP4A1, PTP4A3, PTPA, PTPDC1, PTPMT1, PTPN1, PTPN11, PTPN12, PTPN13,
PTPN14, PTPN18, PTPN2, PTPN20, PTPN21, PTPN22, PTPN23, PTPN3, PTPN4, PTPN5, PTPN6, PTPN7, PTPN9, PTPRA, PTPRB, PTPRC, PTPRCAP, PTPRD, PTPRE, PTPRF, PTPRG, PTPRH, PTPRJ, PTPRK, PTPRM,
PTPRN, PTPRN2, PTPRO, PTPRR, PTPRS, PTPRT, PTPRU, PTPRZ1, PTRH1, PTRH2, PTRHD1, PTS, PTTG1, PTTG1IP, PTX3, PTX4, PUDP, PUF60, PUM1, PUM2, PUM3, PURA, PURB, PURG, PUS1,
PUS10, PUS3, PUS7, PUS7L, PUSL1, PVALB, PVR, PWP1, PWP2, PWWP2B, PWWP3B, PXDC1, PXDNL, PXK, PXMP2, PXMP4, PXN, PXT1, PXYLP1, PYCARD, PYCR1, PYCR2, PYCR3, PYDC1, PYGB,
PYGL, PYGM, PYGO1, PYGO2, PYHIN1, PYM1, PYROXD1, PYROXD2, PYY, PYY3, PZP, QARS, QDPR, QKI, QNG1, QPCT, QPCTL, QPRT, QRFP, QRFPR, QRICH1, QRICH2, QRSL1, QSER1, QSOX1,
QSOX2, QTGAL, QTMAN, QTRT2, R3HCC1L, R3HDM1, R3HDM2, R3HDM4, R3HDML, RAB10, RAB11A, RAB11B, RAB11FIP1, RAB11FIP2, RAB11FIP3, RAB11FIP4, RAB11FIP5, RAB12, RAB13, RAB14, RAB15, RAB17, RAB18, RAB19, RAB1A,
RAB1B, RAB20, RAB21, RAB22A, RAB23, RAB24, RAB25, RAB26, RAB27A, RAB27B, RAB28, RAB29, RAB2A, RAB2B, RAB30, RAB31, RAB32, RAB33A, RAB33B, RAB34, RAB35, RAB36, RAB37, RAB38, RAB39A,
RAB39B, RAB3A, RAB3B, RAB3C, RAB3GAP1, RAB3GAP2, RAB3IL1, RAB3IP, RAB40A, RAB40AL, RAB40B, RAB40C, RAB41, RAB43, RAB44, RAB4A, RAB4B, RAB5A, RAB5C, RAB5IF, RAB6A, RAB6B, RAB7A, RAB8A, RAB8B,
RAB9A, RAB9B, RABAC1, RABEP1, RABEP2, RABEPK, RABGAP1, RABGAP1L, RABGEF1, RABGGTA, RABGGTB, RABIF, RABL2B, RABL3, RABL6, RAC1, RAC2, RAC3, RACGAP1, RAD1, RAD17, RAD18, RAD21, RAD23A, RAD23B,
RAD50, RAD51, RAD51AP1, RAD51B, RAD51C, RAD51D, RAD52, RAD54B, RAD54L, RAD54L2, RAD9A, RAD9B, RADIL, RADX, RAE1, RAET1E, RAET1G, RAET1L, RAF1, RAG1, RAG2, RAI1, RAI14, RAI2, RALA,
RALB, RALBP1, RALGAPA1, RALGAPB, RALGDS, RALGPS1, RALGPS2, RALY, RALYL, RAMAC, RAMP1, RAMP2, RAMP3, RAN, RANBP1, RANBP10, RANBP17, RANBP2, RANBP3, RANBP3L, RANBP6, RANBP9, RANGAP1, RANGRF, RANP1,
RAP1A, RAP1B, RAP1GAP, RAP1GAP2, RAP1GDS1, RAP2A, RAP2B, RAP2C, RAPGEF1, RAPGEF3, RAPGEF4, RAPGEF6, RAPGEFL1, RAPH1, RAPSN, RARA, RARB, RARG, RARRES1, RARRES2, RARS1, RARS2, RASA1, RASA2, RASA3,
RASA4, RASAL1, RASAL2, RASD1, RASD2, RASEF, RASGEF1A, RASGEF1B, RASGEF1C, RASGRF1, RASGRF2, RASGRP1, RASGRP2, RASGRP3, RASGRP4, RASIP1, RASL10A, RASL10B, RASL11A, RASL11B, RASL12, RASSF1, RASSF2, RASSF3, RASSF4,
RASSF5, RASSF6, RASSF7, RASSF8, RASSF9, RAVER1, RAVER2, RAX, RAX2, RB1, RB1CC1, RBAK, RBBP4, RBBP5, RBBP6, RBBP7, RBBP8, RBBP8NL, RBBP9, RBCK1, RBFA, RBFOX2, RBKS, RBL1, RBL2,
RBM10, RBM11, RBM12, RBM12B, RBM14, RBM15, RBM17, RBM18, RBM19, RBM22, RBM23, RBM24, RBM25, RBM26, RBM28, RBM3, RBM33, RBM34, RBM38, RBM39, RBM4, RBM41, RBM42, RBM43, RBM45,
RBM46, RBM47, RBM48, RBM4B, RBM5, RBM6, RBM7, RBM8A, RBMS1, RBMS2, RBMS3, RBMX, RBMX2, RBMXL2, RBMY1A1, RBMY1B, RBMY1D, RBMY1E, RBMY1F, RBMY1J, RBP1, RBP2, RBP3, RBP4, RBP5,
RBP7, RBPJ, RBPJL, RBPMS, RBPMS2, RBSN, RBX1, RC3H1, RC3H2, RCAN1, RCAN2, RCAN3, RCBTB1, RCBTB2, RCC1, RCC1L, RCC2, RCCD1, RCE1, RCHY1, RCL1, RCN1, RCN2, RCN3, RCOR1,
RCOR2, RCOR3, RCSD1, RCVRN, RD3, RDH10, RDH11, RDH12, RDH13, RDH16, RDH5, RDH8, RDM1, RDX, REC8, RECK, RECQL, RECQL4, RECQL5, REDIC1, REEP1, REEP2, REEP3, REEP4, REEP5,
REEP6, REG1A, REG1B, REG3A, REG3G, REG4, REL, RELA, RELB, RELCH, RELL2, RELN, RELT, REM1, REM2, REN, RENBP, REP15, REPS1, REPS2, RER1, RERE, RERG, RERGL, RESF1,
REST, RET, RETN, RETNLB, RETREG1, RETREG2, RETREG3, RETSAT, REV1, REV3L, REX1BD, REXO1, REXO1L1P, REXO2, REXO4, RFC1, RFC2, RFC3, RFC4, RFC5, RFESD, RFFL, RFK, RFLNA, RFLNB,
RFNG, RFPL1, RFPL2, RFT1, RFTN1, RFTN2, RFWD3, RFX1, RFX2, RFX3, RFX4, RFX5, RFX6, RFX7, RFXANK, RFXAP, RGCC, RGL1, RGL2, RGL4, RGMA, RGMB, RGN, RGPD1, RGPD5,
RGS1, RGS10, RGS11, RGS12, RGS13, RGS14, RGS16, RGS17, RGS18, RGS19, RGS2, RGS20, RGS22, RGS3, RGS4, RGS5, RGS6, RGS7, RGS7BP, RGS8, RGS9, RGS9BP, RGSL1, RHAG, RHBDD1,
RHBDD2, RHBDD3, RHBDF1, RHBDF2, RHBDL1, RHBDL2, RHBDL3, RHBG, RHCE, RHCG, RHD, RHEB, RHEBL1, RHEX, RHNO1, RHO, RHOA, RHOBTB1, RHOBTB2, RHOBTB3, RHOC, RHOF, RHOG, RHOH, RHOJ,
RHOQ, RHOT1, RHOT2, RHOU, RHOV, RHOXF1, RHOXF2, RHPN1, RHPN2, RIBC1, RIBC2, RIC1, RIC3, RIC8A, RIC8B, RICTOR, RIDA, RIF1, RIGI, RILPL1, RILPL2, RIMBP2, RIMKLA, RIMKLB, RIMS1,
RIMS2, RIMS3, RIMS4, RIN1, RIN2, RIN3, RING1, RINL, RINT1, RIOK1, RIOK2, RIOK3, RIOX1, RIOX2, RIPK1, RIPK2, RIPK3, RIPK4, RIPOR1, RIPOR2, RIPOR3, RIPPLY2, RIPPLY3, RIT1, RIT2,
RITA1, RLBP1, RLF, RLIG1, RLIM, RLN1, RLN2, RLN3, RMC1, RMDN1, RMDN2, RMDN3, RMI1, RMI2, RMND1, RMND5A, RMND5B, RMP64, RNASE1, RNASE10, RNASE11, RNASE12, RNASE13, RNASE2, RNASE3,
RNASE4, RNASE6, RNASE7, RNASE8, RNASE9, RNASEH1, RNASEH2A, RNASEH2B, RNASEH2C, RNASEK, RNASEL, RNASET2, RND1, RND2, RND3, RNF10, RNF103, RNF11, RNF111, RNF112, RNF113B, RNF114, RNF115, RNF121, RNF122,
RNF123, RNF125, RNF126, RNF128, RNF13, RNF130, RNF135, RNF138, RNF139, RNF14, RNF141, RNF144A, RNF144B, RNF145, RNF146, RNF149, RNF150, RNF152, RNF157, RNF166, RNF167, RNF168, RNF17, RNF170, RNF175,
RNF180, RNF181, RNF182, RNF183, RNF185, RNF186, RNF19A, RNF19B, RNF2, RNF20, RNF207, RNF208, RNF212, RNF213, RNF214, RNF215, RNF216, RNF217, RNF220, RNF24, RNF25, RNF31, RNF32, RNF34, RNF38,
RNF39, RNF4, RNF40, RNF41, RNF43, RNF44, RNF5, RNF6, RNF7, RNF8, RNFT1, RNFT2, RNGTT, RNH1, RNLS, RNMT, RNPC3, RNPEP, RNPEPL1, RO60, ROBO1, ROBO2, ROBO3, ROBO4, ROCK1,
ROCK2, ROGDI, ROM1, ROMO1, ROPN1, ROPN1B, ROPN1L, ROR2, RORA, RORB, RORC, ROS1, RP1, RP1-21O18.1, RP1-290I10.8, RP1-45P21.3, RP1-86D1.3, RP11-112L15.1, RP11-115M6.4, RP11-1280I22.1, RP11-1280N14.4, RP11-139J15.2, RP11-142G7.1, RP11-178A10.1, RP11-195F19.5,
RP11-23D24.1, RP11-254O21.1, RP11-262D11.2, RP11-262H14.4, RP11-282K6.3, RP11-297B17.2, RP11-298P3.4, RP11-308D13.2, RP11-319G5.1, RP11-330H6.5, RP11-352J4.2, RP11-35N6.1, RP11-369J21.6, RP11-379F12.7, RP11-392O18.1, RP11-401M16.7, RP11-45B20.2, RP11-45B20.3, RP11-45B20.4, RP11-468N14.09, RP11-497H16.5, RP11-49G10.8, RP11-509I21.2, RP11-544L8__B.4, RP11-631M21.2,
RP11-723C11.2, RP11-775A3.1, RP11-823P9.1, RP11-884K10.5, RP11-889L3.3, RP11-904M10.1, RP11-94I2.2, RP13-608F4.1, RP1L1, RP2, RP3-324O17.4, RP3-402G11.5, RP3-412A9.11, RP4-539M6.11, RP4-604K5.1, RP4-614O4.5, RP4-695O20__B.10, RP4-697K14.7, RP4-761I2.4, RP4-788L13.1, RP5-1187M17.10, RP5-862P8.2, RP5-882O7.5, RP5-990P15.3, RP9,
RPA1, RPA2, RPA3, RPAIN, RPAP1, RPAP2, RPAP3, RPE, RPE65, RPF1, RPF2, RPGRIP1, RPGRIP1L, RPH3A, RPH3AL, RPIA, RPL10, RPL10A, RPL10L, RPL11, RPL12, RPL13, RPL13A, RPL15, RPL18,
RPL18A, RPL19, RPL22, RPL23, RPL23A, RPL24, RPL26, RPL26L1, RPL27, RPL27A, RPL28, RPL29, RPL3, RPL30, RPL31, RPL32, RPL34, RPL35, RPL35A, RPL36, RPL36A, RPL36AL, RPL37, RPL37A, RPL39,
RPL39L, RPL3L, RPL4, RPL5, RPL7, RPL7A, RPL7L1, RPL8, RPL9, RPLP0, RPLP1, RPLP2, RPN1, RPN2, RPP14, RPP25, RPP25L, RPP30, RPP38, RPP38-DT, RPP40, RPRD1A, RPRD1B, RPRD2, RPRM,
RPRML, RPS10, RPS12, RPS13, RPS14, RPS15, RPS15A, RPS16, RPS17, RPS18, RPS19, RPS19BP1, RPS2, RPS20, RPS21, RPS23, RPS24, RPS25, RPS26, RPS27A, RPS27L, RPS29, RPS3, RPS3A, RPS4X,
RPS5, RPS6, RPS6KA1, RPS6KA2, RPS6KA3, RPS6KA4, RPS6KA5, RPS6KA6, RPS6KB1, RPS6KB2, RPS6KC1, RPS6KL1, RPS7, RPS8, RPS9, RPSA, RPTOR, RPUSD1, RPUSD2, RPUSD3, RPUSD4, RRAD, RRAGA, RRAGB, RRAGC,
RRAGD, RRAS, RRAS2, RRBP1, RREB1, RRH, RRM1, RRM2, RRM2B, RRN3, RRP1, RRP12, RRP15, RRP1B, RRP7A, RRP8, RRP9, RRS1, RS1, RSAD1, RSAD2, RSBN1, RSBN1L, RSF1, RSL1D1,
RSL24D1, RSPH1, RSPH10B2, RSPH14, RSPH3, RSPH6A, RSPH9, RSPO1, RSPO2, RSPO3, RSPO4, RSPRY1, RSRC1, RSRC2, RSRP1, RSU1, RTBDN, RTCA, RTCB, RTEL1, RTF1, RTF2, RTKN, RTKN2, RTL3,
RTL4, RTL5, RTL6, RTL8C, RTL9, RTN1, RTN2, RTN3, RTN4, RTN4IP1, RTN4R, RTN4RL1, RTN4RL2, RTP1, RTP2, RTP3, RTP4, RTP5, RTRAF, RTTN, RUBCNL, RUFY1, RUFY2, RUFY3, RUFY4,
RUMY1, RUNDC1, RUNDC3A, RUNDC3B, RUNX1, RUNX1T1, RUNX2, RUNX3, RUSC1, RUSC2, RUSF1, RUVBL1, RUVBL2, RWDD1, RWDD2A, RWDD2B, RWDD3, RWDD4, RXFP1, RXFP2, RXFP3, RXFP4, RXRA, RXRB, RXRG,
RXYLT1, RYBP, RYK, RYR1, RYR2, RYR3, S100A1, S100A10, S100A11, S100A12, S100A13, S100A14, S100A16, S100A2, S100A3, S100A4, S100A5, S100A6, S100A7, S100A7A, S100A8, S100A9, S100B, S100G, S100P,
S100PBP, S100Z, S1PR1, S1PR3, S1PR4, S1PR5, SAA1, SAA2, SAA4, SAAL1, SAC3D1, SACK1A, SACK1B, SACK1C, SACK1D, SACK1E, SACK1F, SACK1H, SACM1L, SACS, SAE1, SAFB, SAFB2, SAG, SAGE1,
SALL1, SALL2, SALL3, SALL4, SAMD10, SAMD11, SAMD12, SAMD13, SAMD14, SAMD15, SAMD3, SAMD4A, SAMD4B, SAMD5, SAMD7, SAMD8, SAMD9, SAMD9L, SAMHD1, SAMM50, SAMSN1, SAMTOR, SANBR, SAP130, SAP18,
SAP30, SAP30BP, SAP30L, SAPCD2, SAR1A, SAR1B, SARAF, SARDH, SARM1, SARS1, SARS2, SART1, SART3, SASH1, SASH3, SASS6, SAT1, SAT2, SATB1, SATB2, SATL1, SAV1, SAXO1, SAXO2, SAXO4,
SAXO5, SAXO6, SAYSD1, SBDS, SBF1, SBF2, SBK1, SBNO1, SBNO2, SBSN, SBSPON, SC5D, SCAF1, SCAF11, SCAF4, SCAF8, SCAI, SCAMP1, SCAMP2, SCAMP3, SCAMP4, SCAMP5, SCAND1, SCAND2P, SCAND3,
SCAP, SCAPER, SCARA3, SCARA5, SCARB1, SCARB2, SCARF1, SCCPDH, SCD, SCD5, SCEL, SCFD1, SCFD2, SCG2, SCG3, SCG5, SCGB1A1, SCGB1C1, SCGB1D1, SCGB1D2, SCGB1D4, SCGB2A1, SCGB2A2, SCGB2B2, SCGB3A1,
SCGB3A2, SCGN, SCHIP1, SCIMP, SCIN, SCLT1, SCLY, SCMH1, SCML1, SCML2, SCML4, SCN10A, SCN11A, SCN1A, SCN1B, SCN2A, SCN2B, SCN3A, SCN3B, SCN4A, SCN4B, SCN5A, SCN7A, SCN8A, SCN9A,
SCNM1, SCNN1A, SCNN1B, SCNN1D, SCNN1G, SCO1, SCO2, SCOC, SCP2, SCP2D1, SCPEP1, SCRG1, SCRIB, SCRN1, SCRN2, SCRN3, SCRT1, SCT, SCTR, SCUBE1, SCUBE2, SCUBE3, SCYL1, SCYL2, SCYL3,
SDAD1, SDC1, SDC2, SDC3, SDC4, SDCBP, SDCBP2, SDCCAG8, SDE2, SDF2, SDF2L1, SDF4, SDHA, SDHAF2, SDHAF3, SDHAF4, SDHB, SDHC, SDHD, SDK1, SDK2, SDR16C5, SDR39U1, SDR42E1, SDR9C7,
SDS, SDSL, SEC11A, SEC11C, SEC13, SEC14L1, SEC14L2, SEC14L3, SEC14L4, SEC16B, SEC22A, SEC22B, SEC22C, SEC23A, SEC23B, SEC23IP, SEC24B, SEC24C, SEC24D, SEC31A, SEC31B, SEC61A1, SEC61A2, SEC61B, SEC61G,
SEC62, SEC63, SECISBP2, SECISBP2L, SECTM1, SEH1L, SEL1L, SEL1L3, SELE, SELENBP1, SELENOH, SELENOI, SELENON, SELENOW, SELL, SELP, SELPLG, SEM1, SEMA3A, SEMA3B, SEMA3C, SEMA3D, SEMA3E, SEMA3F, SEMA3G,
SEMA4A, SEMA4B, SEMA4C, SEMA4D, SEMA4F, SEMA4G, SEMA5A, SEMA5B, SEMA6A, SEMA6B, SEMA6C, SEMA6D, SEMA7A, SEMG1, SEMG2, SENP1, SENP2, SENP3, SENP5, SENP6, SENP7, SENP8, SEPHS1, SEPHS2, SEPSECS,
SEPTIN10, SEPTIN11, SEPTIN12, SEPTIN14, SEPTIN2, SEPTIN3, SEPTIN4, SEPTIN5, SEPTIN6, SEPTIN7, SEPTIN9, SERAC1, SERBP1, SERF1B, SERF2, SERGEF, SERHL, SERHL2, SERINC1, SERINC2, SERINC3, SERINC4, SERINC5, SERP1, SERP2,
SERPINA1, SERPINA10, SERPINA12, SERPINA13P, SERPINA3, SERPINA4, SERPINA6, SERPINA7, SERPINA9, SERPINB1, SERPINB11, SERPINB12, SERPINB13, SERPINB2, SERPINB3, SERPINB5, SERPINB6, SERPINB7, SERPINB8, SERPINB9, SERPINC1, SERPIND1, SERPINE1, SERPINE2, SERPINF1,
SERPINF2, SERPING1, SERPINH1, SERPINI1, SERPINI2, SERTAD1, SERTAD2, SERTAD3, SERTAD4, SERTM1, SESN1, SESN2, SESN3, SESTD1, SET, SETBP1, SETD1A, SETD2, SETD3, SETD6, SETD7, SETD9, SETDB1, SETDB2, SETMAR,
SETX, SEZ6, SEZ6L, SEZ6L2, SF1, SF3A1, SF3A2, SF3A3, SF3B1, SF3B2, SF3B3, SF3B4, SF3B5, SFI1, SFMBT1, SFMBT2, SFN, SFPQ, SFR1, SFRP1, SFRP2, SFRP4, SFRP5, SFSWAP, SFT2D1,
SFT2D2, SFT2D3, SFTA2, SFTPA2, SFTPB, SFTPC, SFTPD, SFXN1, SFXN2, SFXN3, SFXN5, SGCA, SGCB, SGCD, SGCE, SGCG, SGCZ, SGF29, SGIP1, SGK1, SGK2, SGK3, SGMS1, SGMS2, SGO1,
SGO2, SGPL1, SGPP1, SGPP2, SGSH, SGSM2, SGSM3, SGTA, SGTB, SH2B1, SH2B2, SH2B3, SH2D1A, SH2D1B, SH2D2A, SH2D3A, SH2D3C, SH2D4A, SH2D4B, SH2D6, SH3BGR, SH3BGRL, SH3BGRL2, SH3BGRL3, SH3BP2,
SH3BP4, SH3BP5, SH3BP5L, SH3D19, SH3GL1, SH3GL2, SH3GL3, SH3GLB1, SH3GLB2, SH3KBP1, SH3PXD2A, SH3PXD2B, SH3RF1, SH3RF2, SH3TC1, SH3TC2, SH3YL1, SHANK1, SHANK2, SHANK2-AS3, SHARPIN, SHB, SHBG, SHC1, SHC3,
SHC4, SHCBP1, SHCBP1L, SHD, SHE, SHF, SHFL, SHH, SHISA2, SHISA4, SHISA5, SHISA6, SHISAL2A, SHKBP1, SHLD1, SHLD2P1, SHMT1, SHMT2, SHOC1, SHOX, SHOX2, SHPK, SHPRH, SHQ1, SHROOM1,
SHROOM2, SHROOM3, SHROOM4, SHTN1, SI, SIAE, SIAH1, SIAH2, SIAH3, SIDT1, SIDT2, SIGIRR, SIGLEC1, SIGLEC11, SIGLEC12, SIGLEC15, SIGLEC5, SIGLEC6, SIGLEC7, SIGLEC8, SIGLEC9, SIGLECL1, SIGMAR1, SIK1, SIK2,
SIK3, SIKE1, SIL1, SIM1, SIM2, SIMC1, SIN3A, SIN3B, SINHCAF, SIPA1, SIPA1L1, SIPA1L2, SIPA1L3, SIRAL1, SIRAL2, SIRPA, SIRPB1, SIRPD, SIRPG, SIRT1, SIRT2, SIRT3, SIRT4, SIRT5, SIRT6,
SIT1, SIVA1, SIX1, SIX2, SIX3, SIX4, SIX5, SIX6, SKA1, SKA2, SKA3, SKAP1, SKAP2, SKI, SKIC2, SKIC3, SKIC8, SKIDA1, SKIL, SKOR1, SKP1, SKP2, SLA, SLA2, SLAIN1,
SLAMF1, SLAMF6, SLAMF7, SLAMF8, SLAMF9, SLBP, SLC10A1, SLC10A2, SLC10A3, SLC10A4, SLC10A5, SLC10A6, SLC10A7, SLC11A1, SLC11A2, SLC12A1, SLC12A2, SLC12A3, SLC12A4, SLC12A5, SLC12A6, SLC12A7, SLC13A1, SLC13A2, SLC13A3,
SLC13A4, SLC13A5, SLC14A1, SLC14A2, SLC15A1, SLC15A2, SLC15A3, SLC15A4, SLC16A1, SLC16A10, SLC16A11, SLC16A12, SLC16A13, SLC16A14, SLC16A2, SLC16A3, SLC16A4, SLC16A5, SLC16A6, SLC16A7, SLC16A8, SLC16A9, SLC17A1, SLC17A2, SLC17A3,
SLC17A4, SLC17A5, SLC17A6, SLC17A7, SLC17A8, SLC17A9, SLC18A1, SLC18A2, SLC18B1, SLC19A1, SLC19A2, SLC19A3, SLC19A4P, SLC1A1, SLC1A2, SLC1A3, SLC1A4, SLC1A5, SLC1A6, SLC1A7, SLC20A1, SLC20A2, SLC22A1, SLC22A11, SLC22A12,
SLC22A13, SLC22A14, SLC22A15, SLC22A16, SLC22A17, SLC22A2, SLC22A20P, SLC22A23, SLC22A24, SLC22A25, SLC22A3, SLC22A4, SLC22A5, SLC22A6, SLC22A7, SLC22A8, SLC22A9, SLC23A1, SLC23A2, SLC24A1, SLC24A2, SLC24A3, SLC24A4, SLC24A5, SLC25A1,
SLC25A10, SLC25A11, SLC25A12, SLC25A13, SLC25A14, SLC25A15, SLC25A16, SLC25A17, SLC25A18, SLC25A19, SLC25A2, SLC25A20, SLC25A21, SLC25A22, SLC25A23, SLC25A24, SLC25A25, SLC25A26, SLC25A27, SLC25A28, SLC25A29, SLC25A3, SLC25A30, SLC25A31, SLC25A32,
SLC25A33, SLC25A34, SLC25A35, SLC25A36, SLC25A37, SLC25A38, SLC25A39, SLC25A4, SLC25A40, SLC25A41, SLC25A42, SLC25A43, SLC25A44, SLC25A45, SLC25A46, SLC25A47, SLC25A5, SLC25A53, SLC25A6, SLC26A1, SLC26A10P, SLC26A11, SLC26A2, SLC26A3, SLC26A4,
SLC26A5, SLC26A7, SLC26A8, SLC26A9, SLC27A1, SLC27A2, SLC27A3, SLC27A4, SLC27A5, SLC27A6, SLC28A1, SLC28A2, SLC28A3, SLC29A1, SLC29A2, SLC29A3, SLC29A4, SLC2A1, SLC2A10, SLC2A11, SLC2A12, SLC2A13, SLC2A14, SLC2A2, SLC2A3,
SLC2A4, SLC2A4RG, SLC2A5, SLC2A6, SLC2A7, SLC2A8, SLC2A9, SLC30A1, SLC30A10, SLC30A2, SLC30A3, SLC30A4, SLC30A5, SLC30A6, SLC30A7, SLC30A8, SLC30A9, SLC31A1, SLC31A2, SLC32A1, SLC33A1, SLC33A2, SLC34A1, SLC34A2, SLC34A3,
SLC35A1, SLC35A2, SLC35A3, SLC35A4, SLC35A5, SLC35B1, SLC35B2, SLC35B3, SLC35B4, SLC35C1, SLC35D1, SLC35D2, SLC35D3, SLC35D4, SLC35E1, SLC35E2A, SLC35E3, SLC35E4, SLC35F1, SLC35F2, SLC35F3, SLC35G1, SLC35G2, SLC35G3, SLC35G5,
SLC35H1, SLC36A1, SLC36A2, SLC36A3, SLC36A4, SLC37A1, SLC37A2, SLC37A3, SLC37A4, SLC38A1, SLC38A10, SLC38A11, SLC38A12, SLC38A2, SLC38A3, SLC38A4, SLC38A5, SLC38A6, SLC38A7, SLC38A9, SLC39A1, SLC39A10, SLC39A11, SLC39A12, SLC39A13,
SLC39A14, SLC39A2, SLC39A3, SLC39A5, SLC39A6, SLC39A7, SLC39A8, SLC39A9, SLC3A1, SLC3A2, SLC40A1, SLC41A1, SLC41A2, SLC41A3, SLC43A1, SLC43A2, SLC43A3, SLC44A1, SLC44A2, SLC44A3, SLC44A4, SLC44A5, SLC45A2, SLC45A3, SLC46A1,
SLC46A2, SLC46A3, SLC47A1, SLC47A2, SLC49A3, SLC49A4, SLC4A1, SLC4A10, SLC4A11, SLC4A1AP, SLC4A2, SLC4A3, SLC4A4, SLC4A5, SLC4A7, SLC4A8, SLC4A9, SLC50A1, SLC52A1, SLC52A2, SLC52A3, SLC5A1, SLC5A10, SLC5A11, SLC5A12,
SLC5A2, SLC5A3, SLC5A4, SLC5A5, SLC5A6, SLC5A7, SLC5A8, SLC5A9, SLC60A1, SLC60A2, SLC61A1, SLC66A1, SLC66A2, SLC66A3, SLC67A1, SLC67A2, SLC68A1, SLC6A1, SLC6A11, SLC6A12, SLC6A13, SLC6A14, SLC6A15, SLC6A16, SLC6A17,
SLC6A18, SLC6A19, SLC6A2, SLC6A20, SLC6A3, SLC6A4, SLC6A5, SLC6A6, SLC6A7, SLC6A8, SLC6A9, SLC71A1, SLC71A2, SLC71A3P, SLC75A1, SLC7A1, SLC7A10, SLC7A11, SLC7A13, SLC7A14, SLC7A2, SLC7A3, SLC7A4, SLC7A5, SLC7A6,
SLC7A6OS, SLC7A7, SLC7A8, SLC7A9, SLC8A1, SLC8A2, SLC8A3, SLC8B1, SLC9A1, SLC9A2, SLC9A3, SLC9A4, SLC9A5, SLC9A6, SLC9A7, SLC9A8, SLC9A9, SLC9B1, SLC9B2, SLC9C1, SLC9C2, SLC9D1, SLCO1A2, SLCO1B1, SLCO1B3,
SLCO1C1, SLCO2A1, SLCO2B1, SLCO3A1, SLCO4A1, SLCO4C1, SLCO5A1, SLCO6A1, SLF1, SLF2, SLFN11, SLFN12, SLFN13, SLFN5, SLFNL1, SLIRP, SLIT1, SLIT2, SLIT3, SLITRK1, SLITRK2, SLITRK3, SLITRK4, SLITRK5, SLITRK6,
SLK, SLMAP, SLN, SLPI, SLTM, SLU7, SLURP1, SLX1A, SLX1B, SLX4, SLX4IP, SLX9, SMAD1, SMAD2, SMAD3, SMAD4, SMAD5, SMAD6, SMAD7, SMAD9, SMAGP, SMAP1, SMAP2, SMARCA1, SMARCA2,
SMARCA4, SMARCA5, SMARCAD1, SMARCAL1, SMARCB1, SMARCC1, SMARCC2, SMARCD1, SMARCD2, SMARCD3, SMARCE1, SMC1A, SMC1B, SMC2, SMC3, SMC4, SMC5, SMC6, SMCHD1, SMCO3, SMCO4, SMCP, SMCR8, SMDT1, SMG1,
SMG5, SMG6, SMG7, SMG8, SMG9, SMIM10L2A, SMIM11, SMIM12, SMIM14, SMIM19, SMIM29, SMIM3, SMIM43, SMIM8, SMN1, SMNDC1, SMO, SMOC1, SMOC2, SMOX, SMPD1, SMPD2, SMPD3, SMPD4, SMPDL3A,
SMPDL3B, SMPX, SMR3A, SMR3B, SMS, SMTN, SMTNL2, SMU1, SMUG1, SMURF1, SMURF2, SMYD1, SMYD2, SMYD3, SMYD5, SNAI1, SNAI2, SNAI3, SNAP23, SNAP25, SNAP29, SNAP47, SNAP91, SNAPC1, SNAPC2,
SNAPC3, SNAPC4, SNAPC5, SNAPIN, SNCA, SNCAIP, SNCB, SNCG, SND1, SNF8, SNHG11, SNHG29, SNIP1, SNN, SNORC, SNPH, SNRK, SNRNP200, SNRNP25, SNRNP35, SNRNP40, SNRNP48, SNRNP70, SNRPA, SNRPA1,
SNRPB, SNRPB2, SNRPC, SNRPD1, SNRPD2, SNRPD3, SNRPF, SNRPG, SNRPN, SNTA1, SNTB1, SNTB2, SNTG1, SNTG2, SNU13, SNUPN, SNW1, SNX1, SNX10, SNX11, SNX12, SNX13, SNX14, SNX15, SNX16,
SNX17, SNX18, SNX19, SNX2, SNX20, SNX21, SNX22, SNX24, SNX25, SNX27, SNX29, SNX3, SNX31, SNX33, SNX4, SNX5, SNX6, SNX7, SNX8, SNX9, SOAT1, SOAT2, SOBP, SOCS1, SOCS2,
SOCS3, SOCS4, SOCS5, SOCS6, SOCS7, SOD1, SOD2, SOD3, SOFU1, SOHLH1, SON, SORBS1, SORBS2, SORBS3, SORCS1, SORCS2, SORCS3, SORD, SORL1, SORT1, SOS1, SOS2, SOST, SOSTDC1, SOWAHA,
SOX1, SOX10, SOX11, SOX12, SOX13, SOX14, SOX15, SOX17, SOX21, SOX3, SOX30, SOX4, SOX5, SOX6, SOX7, SOX8, SOX9, SP1, SP100, SP110, SP140, SP140L, SP2, SP3, SP4,
SP5, SP6, SP7, SP8, SPA17, SPACA1, SPACA3, SPACA4, SPACA5, SPACA7, SPACA9, SPACDR, SPAG1, SPAG11A, SPAG16, SPAG17, SPAG4, SPAG5, SPAG6, SPAG7, SPAG8, SPAG9, SPAM1, SPANXB1, SPANXC,
SPANXD, SPANXN1, SPANXN2, SPANXN3, SPANXN4, SPANXN5, SPARC, SPARCL1, SPART, SPAST, SPATA1, SPATA12, SPATA13, SPATA16, SPATA17, SPATA18, SPATA19, SPATA2, SPATA20, SPATA21, SPATA22, SPATA25, SPATA2L, SPATA3, SPATA31A7,
SPATA31E1, SPATA31G1, SPATA31H1, SPATA32, SPATA33, SPATA4, SPATA45, SPATA46, SPATA6, SPATA6L, SPATA7, SPATA8, SPATA9, SPATC1, SPATC1L, SPATS2, SPATS2L, SPC25, SPCS1, SPCS2, SPCS3, SPDEF, SPDL1, SPDYA, SPDYC,
SPDYE1, SPDYE2, SPDYE3, SPECC1, SPECC1L, SPEF1, SPEF2, SPEG, SPEM1, SPEM2, SPEN, SPG11, SPG21, SPG7, SPHK1, SPHK2, SPHKAP, SPI1, SPIB, SPIC, SPICE1, SPIDR, SPIN1, SPIN2A, SPIN2B,
SPIN3, SPIN4, SPINDOC, SPINK1, SPINK14, SPINK2, SPINK4, SPINK5, SPINK6, SPINK7, SPINT1, SPIRE1, SPIRE2, SPMAP2, SPMIP10, SPMIP2, SPMIP3, SPMIP4, SPMIP5, SPMIP6, SPMIP8, SPMIP9, SPN, SPNS1, SPNS3,
SPO11, SPOCD1, SPOCK1, SPOCK2, SPON1, SPON2, SPOP, SPOPL, SPOUT1, SPP1, SPP2, SPR, SPRED1, SPRED2, SPRING1, SPRR1A, SPRR1B, SPRR2B, SPRR2D, SPRR2E, SPRR2F, SPRR2G, SPRR3, SPRR4, SPRTN,
SPRY1, SPRY2, SPRY3, SPRY4, SPRYD3, SPRYD4, SPSB1, SPSB3, SPSB4, SPTA1, SPTAN1, SPTB, SPTBN1, SPTBN2, SPTBN4, SPTBN5, SPTLC1, SPTLC2, SPTLC3, SPTSSA, SPTY2D1, SPX, SPZ1, SQLE, SQOR,
SQSTM1, SRARP, SRBD1, SRC, SRCAP, SRCIN1, SRD5A1, SRD5A2, SRD5A3, SREBF1, SREBF2, SREK1, SREK1IP1, SRF, SRFBP1, SRGAP1, SRGAP2, SRGAP3, SRGN, SRI, SRM, SRMS, SRP14, SRP19, SRP54,
SRP68, SRP72, SRP9, SRPK1, SRPK2, SRPK3, SRPRA, SRPRB, SRPX, SRPX2, SRR, SRRD, SRRM1, SRRM2, SRRM3, SRRT, SRSF1, SRSF10, SRSF11, SRSF12, SRSF2, SRSF3, SRSF5, SRSF6, SRSF7,
SRSF8, SRSF9, SRXN1, SRY, SS18, SS18L1, SS18L2, SSB, SSBP1, SSBP2, SSBP3, SSBP4, SSC4D, SSH1, SSH2, SSH3, SSMEM1, SSNA1, SSPN, SSR1, SSR2, SSR3, SSR4, SSRP1, SST,
SSTR1, SSTR2, SSTR3, SSTR4, SSTR5, SSU72, SSUH2, SSX1, SSX2B, SSX2IP, SSX3, SSX5, SSX6P, SSX7, ST13, ST14, ST18, ST20, ST3GAL1, ST3GAL2, ST3GAL3, ST3GAL4, ST3GAL5, ST3GAL6, ST6GAL1,
ST6GAL2, ST6GALNAC1, ST6GALNAC2, ST6GALNAC3, ST6GALNAC4, ST6GALNAC5, ST6GALNAC6, ST7, ST7L, ST8SIA1, ST8SIA2, ST8SIA3, ST8SIA4, ST8SIA5, ST8SIA6, STAB1, STAB2, STAC, STAC2, STAC3, STAG1, STAG2, STAG3, STAG3L2, STAG3L3,
STAM, STAM2, STAMBP, STAMBPL1, STAP1, STAP2, STAR, STARD10, STARD13, STARD3, STARD3NL, STARD4, STARD5, STARD6, STARD7, STARD8, STAT1, STAT2, STAT3, STAT4, STAT5A, STAT5B, STAT6, STATH, STAU1,
STAU2, STC1, STC2, STEAP1, STEAP2, STEAP3, STEAP4, STEEP1, STIL, STIM1, STIM2, STIMATE, STING1, STIP1, STK10, STK11, STK11IP, STK16, STK17A, STK17B, STK24, STK25, STK3, STK31, STK32A,
STK32B, STK32C, STK33, STK35, STK36, STK38, STK38L, STK39, STK4, STK40, STKLD1, STMN1, STMN2, STMN3, STMN4, STN1, STOM, STOML1, STOML2, STOML3, STON1-GTF2A1L, STON2, STOX1, STOX2, STPG1

Study: PMID:19341462
